Organism: Pseudomonas aeruginosa PAO1
Source: Gene Ontology annotations
Aspect: biological process
Evidence codes: EXP inferred from experiment

Genes annotated directly (1):
- lpdG (2-oxoglutarate dehydrogenase complex dihydrolipoyl dehydrogenase): involved in, EXP PMID:23071278

GO term: symbiont-mediated suppression of host complement activation by inactivation of complement proteins
A process by which a symbiont disrupts or prematurely activates host complement so that its microbial-destroying activities fail.
Identifier: GO:0141115
Parent terms: is a symbiont-mediated suppression of host complement activation
